microRNA set: divalent inorganic cation transport
Species: Homo sapiens
Database: miEAA, miRPathDB GO Biological process mature

microRNAs (6):
hsa-miR-206, hsa-miR-205-5p, hsa-miR-126-3p, hsa-miR-196b-5p, hsa-miR-3186-3p, hsa-miR-4450
